Classical Complement Pathway
Rattus norvegicus, PathWhiz, Enrichment Map gene sets

Identifier: PW065057
Note: members projected from human orthologs

Genes (12):
C1qa C1qb C1qc C1r C1s C2 C3 C4a C5 C6 C8a C9
